Gene set: regulation of protein complex assembly (GO:0043254)
Species: Caenorhabditis elegans
Database: WormEnrichr library GO Biological Process GeneRIF Predicted zscore
Set type: genes predicted for the term from their co-expression with genes already linked to it

Genes (200):
mel-11, glp-1, jmjd-2, ric-8, dpy-28, vab-1, emb-5, mtm-3, sup-17, par-3, bet-1, mel-28, baz-2, let-418, sax-7, him-1, peli-1, ergo-1, swsn-7, rgr-1, lin-13, wdr-20, cnt-2, trcs-2, chd-3,
bed-1, jhdm-1, trr-1, ama-1, rin-1, Y119C1A.1, npp-10, tres-1, evl-14, sax-2, trpp-9, C06A5.3, sdc-1, Y48G1C.8, tlk-1, cdc-14, cls-3, cdc-25.2, ced-4, src-1, rsa-2, pqn-41, coh-1, magi-1, snrp-200,
taf-3, gid-1, spr-5, citk-1, apr-1, gei-4, sftb-1, swsn-4, csk-1, mcm-7, R09F10.3, C50F2.2, rif-1.1, ccar-1, cip-2A, mes-4, mig-5, ced-9, arrd-4, snx-27, lsd-1, sop-2, otub-4, panl-3, smk-1,
pop-1, set-16, spat-3, cdh-4, mab-20, inx-3, ebax-1, F12F6.1, sumv-1, rad-54.L2, sas-1, ani-1, pqn-87, let-765, picc-1, hcp-6, ubr-5, xpo-1, pig-1, pis-1, smc-3, daf-19, gogo-1, unc-71, apc-17,
ceh-58, wnk-1, ten-1, dcap-2, bltp-2, wapl-1, nhr-20, lsy-12, taf-1, lex-1, top-2, sur-2, C02F12.8, npp-8, F31A3.5, crml-1, let-526, nfi-1, W05H9.2, isw-1, ttc-17, smc-4, tra-2, ddr-2, egl-27,
B0511.12, hsr-9, cfp-1, cdl-1, F46H5.4, pqe-1, asd-1, capg-1, lat-1, rme-6, gsox-1, cbp-1, arid-1, noca-1, mrck-1, unc-40, sam-10, lin-36, chd-7, rbr-2, ing-3, prp-8, Y77E11A.7, ptp-3, lag-1,
icp-1, kin-4, let-711, spc-1, C50B6.3, gon-4, pqn-65, maco-1, attf-3, efl-1, dpff-1, dip-2, efn-4, ssl-1, pqn-59, srgp-1, brf-1, tam-1, citk-2, hmp-2, mep-1, tol-1, pbrm-1, scc-3, F23D12.2,
nlr-1, pole-1, bet-2, dpy-21, patr-1, zfp-1, npp-3, mbk-2, phf-10, grld-1, mig-38, Y50D7A.8, sax-3, npp-21, sop-3, mcd-1, C52B9.8, hmp-1, gei-6, rig-4, cnk-1, athp-2, ceh-44, cam-1, daf-1
